Organism: Homo sapiens
Source: Harmonizome dataset GO Molecular Function Annotations
Set type: molecular function
Association: gene-molecular function associations from curated gene annotations
Measurement: association by literature curation

Genes (7):
- ITPKA (inositol-trisphosphate 3-kinase A)
- IP6K3 (inositol hexakisphosphate kinase 3)
- ITPKB (inositol-trisphosphate 3-kinase B)
- ITPKC (inositol-trisphosphate 3-kinase C)
- IPMK (inositol polyphosphate multikinase)
- IP6K1 (inositol hexakisphosphate kinase 1)
- IP6K2 (inositol hexakisphosphate kinase 2)

Set: inositol-1,4,5-trisphosphate 3-kinase activity
Catalysis of the reaction: 1D-myo-inositol 1,4,5-trisphosphate + ATP = 1D-myo-inositol 1,3,4,5-tetrakisphosphate + ADP + 2 H(+). (Gene Ontology, GO_0008440)
Link: http://amigo.geneontology.org/amigo/term/GO:0008440
